microRNA set: NPAT
Species: Homo sapiens
Database: miEAA, NPInter mature

microRNAs (5):
- hsa-miR-375-3p
- hsa-miR-3167
- hsa-miR-34c-5p
- hsa-miR-876-5p
- hsa-miR-7153-5p
